microRNA set: myelination
Species: Mus musculus
Database: miEAA, miRPathDB GO Biological process mature

microRNAs (1):
mmu-miR-1a-3p
